# TP53 Regulates Metabolic Genes

Organism: Homo sapiens
Source: Harmonizome dataset Reactome Pathways 2024
Set type: pathway
Association: protein-pathway associations from curated pathways
Measurement: association by literature curation

Genes (81):
- AGO1 (argonaute RISC component 1)
- AGO2 (argonaute RISC catalytic component 2)
- AGO3 (argonaute RISC catalytic component 3)
- AGO4 (argonaute RISC component 4)
- AKT1 (AKT serine/threonine kinase 1)
- AKT2 (AKT serine/threonine kinase 2)
- AKT3 (AKT serine/threonine kinase 3)
- COX4I1 (cytochrome c oxidase subunit 4I1)
- COX4I2 (cytochrome c oxidase subunit 4I2)
- COX5A (cytochrome c oxidase subunit 5A)
- COX5B (cytochrome c oxidase subunit 5B)
- COX6A1 (cytochrome c oxidase subunit 6A1)
- COX6A2 (cytochrome c oxidase subunit 6A2)
- COX6B1 (cytochrome c oxidase subunit 6B1)
- COX6B2 (cytochrome c oxidase subunit 6B2)
- COX6C (cytochrome c oxidase subunit 6C)
- COX7A1 (cytochrome c oxidase subunit 7A1)
- COX7A2 (cytochrome c oxidase subunit 7A2)
- COX7A2L (cytochrome c oxidase subunit 7A2 like)
- COX7B (cytochrome c oxidase subunit 7B)
- COX7C (cytochrome c oxidase subunit 7C)
- COX8A (cytochrome c oxidase subunit 8A)
- COX8C (cytochrome c oxidase subunit 8C)
- COXFA4 (cytochrome c oxidase associated subunit FA4)
- CYCS (cytochrome c, somatic)
- DDIT4 (DNA damage inducible transcript 4)
- G6PD (glucose-6-phosphate dehydrogenase)
- GLS (glutaminase)
- GLS2 (glutaminase 2)
- GPI (glucose-6-phosphate isomerase)
- GPX2 (glutathione peroxidase 2)
- GSR (glutathione-disulfide reductase)
- HIGD1C (HIG1 hypoxia inducible domain family member 1C)
- LAMTOR1 (late endosomal/lysosomal adaptor, MAPK and MTOR activator 1)
- LAMTOR2 (late endosomal/lysosomal adaptor, MAPK and MTOR activator 2)
- LAMTOR3 (late endosomal/lysosomal adaptor, MAPK and MTOR activator 3)
- LAMTOR4 (late endosomal/lysosomal adaptor, MAPK and MTOR activator 4)
- LAMTOR5 (late endosomal/lysosomal adaptor, MAPK and MTOR activator 5)
- MLST8 (MTOR associated protein MLST8)
- MOV10 (Mov10 RNA helicase)
- MTOR (mechanistic target of rapamycin kinase)
- PRDX1 (peroxiredoxin 1)
- PRDX2 (peroxiredoxin 2)
- PRDX6 (peroxiredoxin 6)
- PRKAA1 (protein kinase AMP-activated catalytic subunit alpha 1)
- PRKAA2 (protein kinase AMP-activated catalytic subunit alpha 2)
- PRKAB1 (protein kinase AMP-activated non-catalytic subunit beta 1)
- PRKAB2 (protein kinase AMP-activated non-catalytic subunit beta 2)
- PRKAG1 (protein kinase AMP-activated non-catalytic subunit gamma 1)
- PRKAG2 (protein kinase AMP-activated non-catalytic subunit gamma 2)
- PRKAG3 (protein kinase AMP-activated non-catalytic subunit gamma 3)
- PTEN (phosphatase and tensin homolog)
- RHEB (Ras homolog, mTORC1 binding)
- RPTOR (regulatory associated protein of MTOR complex 1)
- RRAGA (Ras related GTP binding A)
- RRAGB (Ras related GTP binding B)
- RRAGC (Ras related GTP binding C)
- RRAGD (Ras related GTP binding D)
- RRM2B (ribonucleotide reductase regulatory TP53 inducible subunit M2B)
- SCO2 (synthesis of cytochrome C oxidase 2)
- SESN1 (sestrin 1)
- SESN2 (sestrin 2)
- SESN3 (sestrin 3)
- SFN (stratifin)
- SLC38A9 (solute carrier family 38 member 9)
- TIGAR (TP53 induced glycolysis regulatory phosphatase)
- TNRC6A (trinucleotide repeat containing adaptor 6A)
- TNRC6B (trinucleotide repeat containing adaptor 6B)
- TNRC6C (trinucleotide repeat containing adaptor 6C)
- TP53 (tumor protein p53)
- TP63 (tumor protein p63)
- TSC1 (TSC complex subunit 1)
- TSC2 (TSC complex subunit 2)
- TXN (thioredoxin)
- TXNRD1 (thioredoxin reductase 1)
- YWHAB (tyrosine 3-monooxygenase/tryptophan 5-monooxygenase activation protein beta)
- YWHAE (tyrosine 3-monooxygenase/tryptophan 5-monooxygenase activation protein epsilon)
- YWHAG (tyrosine 3-monooxygenase/tryptophan 5-monooxygenase activation protein gamma)
- YWHAH (tyrosine 3-monooxygenase/tryptophan 5-monooxygenase activation protein eta)
- YWHAQ (tyrosine 3-monooxygenase/tryptophan 5-monooxygenase activation protein theta)
- YWHAZ (tyrosine 3-monooxygenase/tryptophan 5-monooxygenase activation protein zeta)

Link: https://reactome.org/PathwayBrowser/#/R-HSA-5628897
